# RNA polymerase III type 3 promoter sequence-specific DNA binding

Organism: Saccharomyces cerevisiae S288C
Source: Gene Ontology annotations
Aspect: molecular function
Evidence codes: IBA biological aspect of ancestor

Binding to a sequence of DNA that is a part of a type 3 promoter that controls transcription by RNA polymerase III (Pol III). A type 3 Pol III promoter is composed of elements upstream of the transcription start site, including a TATA box. The human U6 snRNA gene has a type 3 promoter. Type 3 Pol III promoters have not been observed in S. cerevisiae.

Genes annotated directly (2):
- BDP1 (transcription factor TFIIIB subunit BDP1): enables, IBA
- BRF1 (transcription factor TFIIIB subunit BRF1): enables, IBA

Identifier: GO:0001006
Parent terms: is a RNA polymerase III cis-regulatory region sequence-specific DNA binding
